BIOCARTA_CDC42RAC_PATHWAY
Mus musculus, MSigDB 2026.2.Mm, BioCarta pathways

Role of PI3K subunit p85 in regulation of Actin Organization and Cell Migration. Migration of cells is involved in essential functions such as development, invasiveness of cancer cells, leukocyte movement toward chemotactic signals, and fibroblast response to injury. Cells can migrate in a specific direction in response to extracellular signals through pathways that trigger changes in the cytoskeleton, particularly actin filaments, increasing lamellipodia and filopodia formation and decreasing focal adhesions. Factors like PDGF activate PI3 kinase and multiple pathways downstream to stimulate cell migration. One pathway regulating migration through the p85 regulatory subunit of PI3 kinase does not require PI3-kinase activity. In this pathway, p85 of PI3-kinase activates cdc42, which activates N-Wasp (Wiskott-Aldrich Syndrome Protein) to regulate ARP-2/3. ARP-2/3 is a complex of proteins localized at the leading edge of moving cells that nucleates the formation of new actin fibers and interacts with Wasp to stimulate migration. The cdc42 pathway also regulates p21-activate kinase 1 (PAK1). Another pathway by which PI3 kinase regulates migration is through the small GTPase Rac. PAK1 is a downstream target of Rac as well as cdc42. Downstream of Rac and PAK1, Myosin light chain kinase (MLCK) phosphorylates myosin light chain to increase cell migration. The regulation of the localization and activity of signaling factors creates coordinated pathways linking extracellular signals and cellular migration.

Members (7):
Rhoa, Pdgfra, Wasl, Pik3r1, Cdc42, Pak1, Pik3ca
